Gene list: Trisomy 21, Mitotic Nondisjunction
Species: Homo sapiens
Database: Harmonizome dataset DisGeNET Gene-Disease Associations
Link: https://www.disgenet.org/browser/0/1/0/C0751081
Set type: disease
Association: gene-disease associations curated from genetic association studies
Measurement: genetic association by data aggregation from genome-wide association and other genetic association studies

Genes (13):
- CALCA (calcitonin related polypeptide alpha)
- CXCL8 (C-X-C motif chemokine ligand 8)
- GATA1 (GATA binding protein 1)
- GSTM2 (glutathione S-transferase mu 2)
- MTHFR (methylenetetrahydrofolate reductase)
- NTF3 (neurotrophin 3)
- PRDX2 (peroxiredoxin 2)
- PRDX6 (peroxiredoxin 6)
- RCAN1 (regulator of calcineurin 1)
- S100B (S100 calcium binding protein B)
- SLC19A1 (solute carrier family 19 member 1)
- SOD1 (superoxide dismutase 1)
- VIP (vasoactive intestinal peptide)
